Organism: Schizosaccharomyces pombe
Source: Gene Ontology annotations
Aspect: molecular function
Evidence codes: IEA electronic annotation; ISS sequence or structural similarity; NAS non-traceable author statement

Genes annotated directly (1):
- rpa2: enables, ISS; IEA

Genes annotated directly: enables, IEA (7):
- nuc1
- rdp1
- rpo41
- rpb1
- rpb2
- rpc2
- rpc1

Complexes and other annotated entities (1):
- TRAMP complex: enables, NAS PMID:17512405

Further genes annotated to more specific terms (27):
cdc23, ker1, pol4, rpa12, rpa34, rpa43, rpb10, rpb11, rpb3, rpb4, rpb5, rpb6, rpb8, rpb9, rpc10, rpc11, rpc17, rpc19, rpc25, rpc31, rpc34, rpc37, rpc40, rpc53, rpc82,
spp1, spp2

GO term: 5'-3' RNA polymerase activity
Catalysis of the reaction: nucleoside triphosphate + RNA(n) = diphosphate + RNA(n+1); the synthesis of RNA from ribonucleotide triphosphates in the presence of a nucleic acid template, via extension of the 3'-end.
Identifier: GO:0034062
Parent terms: is a RNA polymerase activity
Child terms with annotated genes: DNA-directed RNA polymerase activity (34); RNA-directed RNA polymerase activity (1)
